Organism: Homo sapiens
Source: Gene Ontology annotations
Aspect: molecular function
Evidence codes: IBA biological aspect of ancestor; IDA direct assay; IEA electronic annotation; IMP mutant phenotype; ISS sequence or structural similarity; NAS non-traceable author statement; TAS traceable author statement

Genes annotated directly (31):
- OTULIN (OTU deubiquitinase with linear linkage specificity): enables, IMP PMID:23746843; IEA
- CAPN2 (calpain 2): enables, TAS PMID:2209092
- CASP5 (caspase 5): enables, TAS PMID:7797592; IEA
- USP9Y: enables, TAS PMID:8922996
- CTSW (cathepsin W): enables, TAS PMID:9823953; IEA
- ESPL1 (extra spindle pole bodies like 1, separase): enables, NAS PMID:12672959; TAS; IEA
- ATG4D: enables, IDA (has input GABARAPL2; has input MAP1LC3B) PMID:21177865; IDA PMID:30661429; IEA
- CAPN3 (calpain 3): enables, IDA (has input PIAS3; has input SUMO1) PMID:20694146; TAS PMID:2555341; IEA
- ATG4A: enables, IDA PMID:12473658; IDA PMID:15169837; IDA (has input GABARAPL2; has input MAP1LC3B) PMID:21177865; IDA PMID:30661429; 2 more
- OTUD7B (OTU deubiquitinase 7B): enables, ISS; IEA
- CTSS (cathepsin S): enables, IDA PMID:15752368; IDA PMID:22365146; IEA
- ATG4C: enables, IDA (has input GABARAPL2; has input MAP1LC3B) PMID:21177865; IDA PMID:30661429; IEA
- CAPN15 (calpain 15): enables, IMP PMID:41380969
- CTSB (cathepsin B): enables, IDA PMID:8612130; IDA (occurs in kidney) PMID:8811434; IEA
- BLMH (bleomycin hydrolase): enables, TAS PMID:8639621; IBA
- CTSF (cathepsin F): enables, IDA PMID:15752368; IEA
- USP21: enables, IMP PMID:10799498; ISS; IEA
- CASP7 (caspase 7): enables, TAS PMID:8567622; IEA
- CTSV (cathepsin V): enables, IDA PMID:15752368; TAS PMID:9563472; IEA
- CASP8 (caspase 8): enables, TAS PMID:8681376; IEA
- ATG4B: enables, IDA PMID:15169837; IDA (has input MAP1LC3B; has input GABARAPL2; has input MAP1LC3C; has input GABARAP; part of macroautophagy) PMID:20818167; IDA (has input GABARAPL2; has input MAP1LC3B) PMID:21177865; IDA PMID:26378241; 5 more
- CTSH (cathepsin H): enables, IDA (occurs in liver) PMID:22365146; TAS PMID:2587265; IDA (occurs in kidney) PMID:8811434; IEA
- CTSZ (cathepsin Z): enables, IDA PMID:15752368; IDA PMID:22365146; TAS PMID:9642240; TAS; 1 more
- SENP3: enables, IDA (has input KAT5) PMID:32832608; IEA
- CTSK (cathepsin K): enables, IDA PMID:15752368; IDA PMID:19834056; TAS PMID:7818555; IEA
- CTSC (cathepsin C): enables, IDA PMID:15752368; IDA PMID:1586157; IDA PMID:8428921; IDA (occurs in kidney) PMID:8811434; 1 more
- CASP6 (caspase 6): enables, TAS PMID:7796396; IEA
- CSTL1 (cystatin like 1): enables, IBA; IEA
- USP9X: enables, TAS PMID:8922996; TAS
- CTSL (cathepsin L): enables, IDA PMID:22365146; IDA (occurs in kidney) PMID:8811434; IEA
- UFSP1: enables, IDA (has input UFM1; part of protein maturation) PMID:35525273; IDA (has input UFM1; part of protein maturation) PMID:35926457

Genes annotated directly: enables, IEA (23):
SENP7, CASP12, USP43, SENP8, CASP4, TINAG, CASP1, ZUP1, USP19, USP50, SENP6, CFLAR, CASP9, CASP2, CASP3, SENP2, USP31, CTSO, USP2, CASP14, SENP1, SENP5, CASP10

Shown not to apply (1):
- TINAGL1 (tubulointerstitial nephritis antigen like 1): enables, IDA PMID:11170462

Further genes annotated to more specific terms (133):
ACTMAP ADGB ATXN3 ATXN3L BAP1 BRCC3 CAPN1 CAPN10 CAPN11 CAPN12 CAPN13 CAPN14 CAPN5 CAPN6 CAPN7 CAPN8 CAPN9 CAPNS1 CAPNS2 CARD16 CARD17P CARD18 CTSD CYLD DESI1
DESI2 EIF3F GGH HINT1 JOSD1 JOSD2 LGMN MALT1 MINDY1 MINDY2 MINDY3 MINDY4 MINDY4B OTUB1 OTUB2 OTUD1 OTUD3 OTUD4 OTUD5 OTUD6A OTUD6B OTUD7A PDIA3 PGPEP1 PIGK
PSMD14 RCE1 SCRN1 SCRN2 SCRN3 SFRP1 TANK TNFAIP3 TRHDE UCHL1 UCHL3 UCHL5 UFD1 UFSP2 USP1 USP10 USP11 USP12 USP13 USP14 USP15 USP16 USP17L1 USP17L10 USP17L11
USP17L12 USP17L13 USP17L15 USP17L17 USP17L18 USP17L19 USP17L2 USP17L20 USP17L21 USP17L22 USP17L23 USP17L24 USP17L3 USP17L4 USP17L5 USP17L6P USP17L7 USP17L8 USP18 USP20 USP22 USP24 USP25 USP26 USP27X
USP28 USP29 USP3 USP30 USP32 USP33 USP34 USP35 USP36 USP37 USP38 USP39 USP4 USP40 USP42 USP44 USP45 USP46 USP47 USP48 USP49 USP5 USP51 USP53 USP54
USP6 USP7 USP8 USPL1 VCPIP1 YOD1 ZC3H12A ZRANB1

GO term: cysteine-type peptidase activity
Catalysis of the hydrolysis of peptide bonds in a polypeptide chain by a mechanism in which the sulfhydryl group of a cysteine residue at the active center acts as a nucleophile.
Identifier: GO:0008234
Parent terms: is a peptidase activity
Child terms with annotated genes: cysteine-type endopeptidase activity (87); cysteine-type deubiquitinase activity (110); pyroglutamyl-peptidase activity (2); deSUMOylase activity (7); ISG15-specific peptidase activity (2); gamma-glutamyl-peptidase activity (1); cysteine-type exopeptidase activity (9); deUFMylase activity (2); cysteine-type deNEDDylase activity (1)
